Decreased circulating androgen concentration
Homo sapiens, Human Phenotype Ontology gene annotations

A reduction in the blood concentration of an androgen, that is, of a steroid hormone that controls development and maintenance of masculine characteristics. The androgens include testosterone and Dehydroepiandrosterone.

Identifier: HP:0030349
Synonyms: Decreased circulating androgen level
Parent terms: is a Abnormal circulating androgen level
Child terms with annotated genes: Decreased circulating dihydrotestosterone concentration (2); Decreased serum testosterone concentration (71)

Genes with this phenotype in their diseases (5):
- CYB5A (cytochrome b5 type A): 46,XY difference of sex development due to isolated 17,20-lyase deficiency (ORPHA:90796, very frequent)
- CYP11A1 (cytochrome P450 family 11 subfamily A member 1): Inherited isolated adrenal insufficiency due to partial CYP11A1 deficiency (ORPHA:289548, very frequent); 46,XY difference of sex development-adrenal insufficiency due to CYP11A1 deficiency (ORPHA:168558, very frequent)
- CYP17A1 (cytochrome P450 family 17 subfamily A member 1): 46,XY difference of sex development due to isolated 17,20-lyase deficiency (ORPHA:90796, very frequent)
- NFKB2 (nuclear factor kappa B subunit 2): Deficiency in anterior pituitary function-variable immunodeficiency syndrome (ORPHA:293978, occasional)
- POR (cytochrome p450 oxidoreductase): Congenital adrenal hyperplasia due to cytochrome P450 oxidoreductase deficiency (ORPHA:95699, occasional)

Further genes annotated to more specific terms (70):
AKT1, ANOS1, ATG4D, B4GALNT1, BAP1, BMP6, CHD7, CPE, CYP19A1, DCAF17, DHH, DHX37, DMXL2, DUSP6, EMX2, FANCM, FEZF1, FGD1, FGF17, FGF8, FGFR1, FSHB, GATA4, GCNA, GNRH1,
GNRHR, HFE, HS6ST1, HSD3B2, KISS1, KISS1R, LEP, LEPR, LGR4, LHB, MAB21L1, MAP3K1, NDNF, NF2, NHLH2, NR0B1, NR5A1, NSMF, PDGFB, PIK3CA, PNPLA6, POLA1, PROK2, PROKR2, RBBP7,
RBM28, SEMA3A, SLC39A4, SMARCB1, SMARCE1, SMO, SOX9, SPRY4, SRD5A2, SRY, SUFU, TAC3, TACR3, TERT, TRAF7, VAMP7, WDR11, WT1, WWOX, ZFPM2
